Organism: Homo sapiens
Source: DisGeNET, all sources
Class: Neoplastic Process

Score below 0.1, mostly text-mined (6):
CDKN2A, MELTF, MYC, MYOG, RPLP1, MBD2

Disease: Neuroectodermal Tumor, Melanotic
UMLS: C0206094
